# FOXM1 (part 1 of 3)

Organism: Homo sapiens
Source: Harmonizome dataset ENCODE Transcription Factor Targets
Set type: transcription factor
Association: target gene-transcription factor associations by binding of transcription factor near transcription start site of gene
Measurement: transcription factor DNA-binding by ChIP-seq

forkhead box M1. The protein encoded by this gene is a transcriptional activator involved in cell proliferation. The encoded protein is phosphorylated in M phase and regulates the expression of several cell cycle genes, such as cyclin B1 and cyclin D1. Several transcript variants encoding different isoforms have been found for this gene. [provided by RefSeq, Jul 2011] (NCBI Entrez Gene Database, 2305)

Genes (9842):
SP140 CITED2 SNORA3A LOC257396 DCK RRAS MBNL3 ANKRD52 STIM1 ARL3 VCF2 SLC35A2 IFT70A UBXN8 KDM3A METTL26 AARS1 ZNF37A ANKRD40 CHMP3 WDR87 TMEM117 PTK2 CKAP5 OR2T27
SKIDA1 CXCR4 HES1 MIR320B1 SNORA70 FAM86DP H3C4 RBM25 DOK2 RUFY4 HERPUD2 DEK COG3 MAD2L1BP DPP3 ESPL1 LOC100270746 LOC100129083 KLHL28 MCU SENP5 C1D SND1 PEX6 NEK1
CDK12 CD28 EIF2AK4 C11orf58 HEBP2 ANKS1A SNORD60 GATAD2A DOP1A ATP5PO TNFRSF10A PIGX JKAMP CNOT6 FBXO5 RPS6KB2 PSAP RFK ZPBP RBM27 RWDD3 LATS2 TAF9B WDR76 ILF3
UBE2A KAT6A HAX1 RPL7A PCSK7 ACAP1 ENTPD3-AS1 EPHB2 CD74 FUT2BP CCNYL1 TAX1BP3 LOC285074 ELP4 ZNF689 MTA3 SNAPC2 AANAT ANKRD6 DNAJC24 C11orf24 ATF1 RGS10 ICAM4 PDS5A
TOM1 TUBE1 AGPS AEN HEXA-AS1 PET117 STRADB ACCS STN1 MIR4437 GON7 OXSM MIR941-3 HNRNPU GLRX2 SEC24B PTP4A1 RPRD1B RAD17 RUFY1 DDX11L1 CPSF1 ESAM INSRR SNRNP25
YJU2B APOBR BCL2A1 CRYZ ZDHHC1 SIRT3 FBXL5 PDZD8 PPP3R1 CEP152 SNORD76 KMT5C GINS2 USP24 SLC15A3 NDUFA1 TMEM266 C5orf34 CD72 REEP6 CCT6B CTSZ CEBPZ POLDIP2 APTX
DYNLT2B RFC2 CISD1 ARHGAP42 WEE1 GADD45G VTI1B PSMD5 TMEM256-PLSCR3 MAT1A RPL14 C8G ACTR3 PKM UQCC3 HMGA1 PACSIN2 TBC1D10B GOLIM4 PSMD12 NUP188 LY75 SUPT4H1 USPL1 IFI6
RAD21 APBB2 DPH7 PIK3CG FAM162A GK SUPT3H MIR4801 KATNAL1 ZNF569 ACTR2 DDX31 LARP6 FLVCR2 EPN1 WASH3P AKT1S1 USP37 BIN3 ZBTB40 AKIRIN1 RBM5 CCL25 CLCN2 MAT2B
TMED8 UBE2F HINT3 COQ6 SH3RF1 RP2 RPL36A GFUS SLC35E1 TRIM65 IQCK TRIT1 TENT4B PPIL1 UBAP2 NOXO1 MOCS3 DDA1 INO80B TTC13 EIF2S3 PAFAH1B3 RPSAP52 SAR1B ZGPAT
ARTN INSIG1 WNT2B NPHP4 PDS5B LOC100272217 SLFN13 DEGS1 TTF1 LRP12 RBAK HPF1 LOC554206 RPL35 TUBGCP3 LGALS1 MIR17 KRTAP5-10 POMT2 DCAF10 ALDH5A1 LOC100505478 MED16 PAXBP1-AS1 CAVIN2
ME3 QNG1 GPATCH1 RAB11FIP3 HOMER1 TMBIM6 RAD21-AS1 RNF141 RNF43 MICOS10 LASP1 STARD4 RRBP1 ZNF85 FLJ33534 XRN2 BRIP1 ARAP2 ARL2 ZRANB2 KRIT1 PRPF39 CDV3 SLC66A1LP C19orf53
PAAF1 PRH1-PRR4 GCNT1 SPOP FBXO33 ACY1 INCENP CYBRD1 MIR449A POLR2J4 SPNS1 XYLB GOLPH3L INPP5B SOWAHD PLD2 NPM3 DIRC1 POLR1C POLR2J INSIG2 LOC100129361 DNAAF19 BROX TMX3
PEBP1 CDNF SLC16A10 PGRMC2 RPL37 CGRRF1 ARHGAP11A FAF1 GRAP2 METTL5 OTULIN BRWD1 RAD50 CDC42 ABHD3 COX10 RAB14 NME1 TNFRSF10D TIMM13 CCDC88A CHMP1B THSD1P1 EVI2A THG1L
MEX3A PPP2R5A LMO4 SEMA3B LOC100132111 ANKRD13C CDK2 AICDA SLC14A2 MAP10 NEK3 MELK MMS19 ELAPOR1 TWNK CFAP53 NUDT9 ZNF706 CLDN16 ZNFX1 STAM2 SNORD26 CBX4 CHD9 SLC38A2
LRRC24 YAF2 CFAP418 METAP2 TPK1 VPS41 HMOX2 DUSP28 CCNC MED18 NLRC3 SLBP ZNF691 SURF1 EXOC2 SH3KBP1 NFKB2 POLA2 SNORD58C FBXO4 TTBK2 AKT2 ARID5B NRARP PCNP
ZYX DAGLA PRR13 CCM2 SPATC1 LOC730101 KLC1 MCRS1 SYNPO2L PHOSPHO1 LOC440600 KRTAP21-3 PIKFYVE TMEM260 EPB41L5 AGFG1 DDIAS OGFOD1 MIR4505 RAB27A PPP2R5E DCXR IL7 MRPL53 CCDC90B
RSPH3 AGAP11 DARS2 CDKN2A ARMC5 SETD1A GGA2 ASH1L B3GALT4 SLC25A42 C11ORF48 DIP2A DDRGK1 CCND3 GTF3C6 DTX3 CAV1 GGCX RNF168 BRAF SMG6 ADGRE5 MIR4492 SETDB2 ROCK2
CNEP1R1 TMEM203 MTHFS PRP4K RPN2 L3HYPDH FAF2 ZFAND2B BTBD1 ITGA4 NR2C1 ZNF417 ANKRD20A4P POLR2B LINC02389 SGO2 ABT1 HMGN3 LMBRD2 HNRNPLL MTX3 EDC4 DDB2 BAZ1A CEP41
VPS37A MZB1 KDM4D MRPS15 EDEM1 ZCRB1 USE1 LOC728752 PLA1A COQ8A SERPINE1 AZI2 CNOT8 SERTAD4-AS1 EIF4EBP3 MAPK9 PAG1 DCPH1 KAT6B SPATA18 MAF1 TEX9 TTC41P IFRD1 UBXN2B
SRRM2 ZNF701 IFI35 NDUFA6 INVS ARL6 ZBTB26 MIR548O2 DEMA1 MIR4651 DNAJC4 C1orf56 LINC00265 GAS2L1 CFAP36 FAM174A TEPSIN MDM2 MRPL35 MYRF-AS1 LOC286190 RTEL1-TNFRSF6B SNHG15 DSCAM-AS1 HOXB3
RASAL3 MAPK14 MAPK3 NASP NPAS3 MMUT ATP6V1G1 MAP3K7 PKD1L1 KL PEX7 SHF AMZ2 SDHD CDS2 MIR1286 PDZD9 FBXL19-AS1 TIMM10 EVI5L RBSN ENOPH1 AIDA CD8A GNRHR2
PLEK TIA1 RNF7 SLC25A15 NANP SLC25A39 NDUFA9 ABCF3 SLC18B1 FNDC3A TFEB ZC3H15 RWDD4 SNUPN C4orf46 MAPKBP1 SAR1A KSR1 CNOT3 GAS2L3 JMJD1C KGD4 RASSF1 LIMK2 ZNF195
CBFA2T2 CBLC ABTB1 MIR4513 B3GNT1 ARIH2OS CLIC4 SAMM50 SLC1A4 LEPR DDX50 RBM22 SP140L MOSPD3 MIR1915HG APEH IRF4 FCER2 HSD17B14 OXSR1 R3HCC1 ECSIT ERGIC1 USP33 KCTD13
LIMA1 EGLN2 STAT2 COPB2 DCTN6 SNORD95 CHCHD1 CAPN10 AKTIP RNH1 ROPN1L SORL1 PTER PIH1D2 UBLCP1 MLEC ZFAND5 NTHL1 CTR9 ELP3 SNX19 SNORD12C CD48 DMTF1 USP48
NUP35 NSUN5P1 CCDC121 ARHGEF2 MKI67 EOGT TNFRSF4 ZC3H7A C6orf62 DNM1L WNT1 ZNF593 SNORD42B KIF21A TUBA4A NLRX1 CLK1 ZC3H12A H2AC15 ADCK1 ZMYM1 SEC13 MIR3191 SELENOT TSN
ESYT2 SLC7A5P2 CCR10 ZNF20 BCOR SOX4 CDKL5 TOMM20 PIGU FOXRED1 LOC100507462 WBP11 PKN1 GTF2F1 WASH5P TEFM MZF1 CAMK2D MIR4278 QTRT2 BCAS2 SHISA9 H2BC4 EIF2B3 TEX30
PDCD6IP BOLA1 HSPA14 TRIP10 KATNBL1 TXLNB EEF1G RNPEP PIERCE1 AURKA GON4L HES2 PDE12 SNORD34 SCAMP1 CNP ANAPC10 RPS6KA3 UPK2 MBD2 MIR1245B ANKHD1-EIF4EBP3 MLXIP MNMIP1 MIR4674
NDUFV2 CTH DDX54 AKAP1 ESR2 OSM DIP2B SNORD68 LIMD1 SLC25A35 PTPN22 ZNF256 NKAPP1 USP45 GRWD1 CDK13 MIR3684 OGFR CTNNB1 LSR SOCS1 HCLS1 IFI30 CLASP2 AGBL3
COX6A1 NARF TP53 TRMT61B CDK6 TRAPPC2B BTF3 LCA5 ADSS2 PIGH CD226 MAD1L1 FPGT-TNNI3K VRK2 CENPC TRMT13 CCL4 MIER1 CCDC85B RSPH14 MOB1A TESMIN DYNC1I2 TMEM238 SOCS4
DDX24 TIGD2 LOC100129518 BMF DNM2 ANKRD10 UBR1 FAM47E PLEKHA2 PACRGL BCL11B TRIM37 MIR4471 SNORA52 RPS6KA5 WNK1 CFAP20 C19orf44 SLC12A2 CPEB2 ARL6IP4 GMPS COQ5 ADAT1 EMP1
HNRNPL MOB1B FAM161A MIF ALDH4A1 MUC1 ABL1 UBAP1 P3H2 C3orf38 NPFF PGAM1 PER1 FBXL19 RDH10 COPA ZNF491 SOD2 MTRFR KRAS SEC61A2 PRDM10 ACTR1A FXR1 DDX20
FGF7P3 ARFRP1 YWHAZ EEF2K INKA2 RB1 GTPBP1 SLC39A11 RPS3 MSMO1 CCDC102B RMDN1 NDE1 IL4R SH2D3C WWP1 TRADD JMJD4 MRPL58 THOC1 AGPAT1 DPY19L4 MED28 IL4 ARL6IP6
ESS2 TCTA GOLT1B NUDT22 ZNF410 ST3GAL3 CWF19L2 EXOG LINC01816 MED29 RNASE6 LOC646862 NACA RAB5IF TTF2 ABHD14A-ACY1 AP3S1 STK38 PIGN BHLHE40 NHEJ1 CPSF4 ZC3H18 AIM2 MDC1
SACK1D TLR1 CPT1C MIR3155A TMEM187 PLEKHA8 ZNF559 MEF2A RAB13 TMTC4 ISY1 MTO1 SLIRP FBXO11 SOS2 RALGDS MAP4K3 PRMT5 TRIO CHAC2 SLC4A8 FAM131A C10orf67 TMEM186 CHORDC1
H3C7 WBP1L PIAS4 SLC60A2 TMEM198B GLDC COPS7B ZNF554 NR3C1 SMPD3 C1RL HMGCS1 NUTF2 DSCC1 DYNC2H1 IGFBP4 TMED9 RRM2B IQGAP3 AP2S1 NAA15 ZNF746 CLPB MMADHC WDR53
POLD4 MANBAL KIF20A CTBP1-DT SLC9A9 CDIP1 SKIC3 CFP APBB3 SQOR ARHGEF6 ANKLE1 BCL2L2 H1-5 C4orf33 LOC148413 LTA4H POLL IREB2 RBM38 SCRN2 IGF2R INO80C NFAT5 MIR24-2
ANGEL2 TRAPPC14 TTC7A RASEF ELOVL6 INAVA MIR4647 ABCB8 ETV6 TMEM106B C2orf15 SLAMF1 ZBTB45 FAM222A CDKN1B RALGAPA1 XRCC2 SELENOH SEPHS2 FBXO31 STOML2 TMEM41B BMS1 BAX TUT7
NMRK1 ARSG HACD2 SPAG5-AS1 ATP8A1 RPLP2 LINS1 CEP135 SKIC8 SNORD139 LOC155060 VPS25 PPP1CC MIR1915 ZCCHC9 CAPN14 ST3GAL6 MPZL3 NMB SP1 SYNGR3 SLC68A1 TMEM243 EPHB3 USP14
ALKBH1 USP15 SYCE2 TIGD6 SLC16A14 UFM1 MAIP1 PLEKHA5 ZNF436 BFSP1 RASA4 SH2D4B ANXA2R LINC02875 KCNC3 AQP7P1 CIT TMEM126B B3GNT3 SLC75A1 HNRNPUL2-BSCL2 TBL1XR1 WAC FAM149B1 IL23R
GABPB1 TSPAN12 IQCH FBXW4 MYLK-AS1 BORA CEP112 ACTR5 ZNF92 MRE11 GNPTG AP2M1 KIAA0319L FBXO34 SAYSD1 IPCEF1 FDX2 NDUFA10 DCP1A NNT KLHDC8B LOC100507600 CRY2 DANCR PITHD1
CARMIL1 ZNF267 YME1L1 EIF4EBP2 TRIB1 PRND ACOX1 POM121C NUDC GUSB ATF2 EP400 FUOM CCNG1 RNF32-DT RESF1 ZNF496 DENND3 NDUFA13 MOK TIPARP PSMB10 TMEM63B TMSB4X TMEM167B
CCND1 NYX MIR941-2 FOXA1 CNNM2 PRDX2 NSUN6 NDUFAF5 PATL1 SNRNP35 MED14 ZNF473 TNFSF9 ZMYM2 ZNF26 POU2F2 NSD3 ITGB3BP PCBP2 PRPF3 SLEAR CASP7 TVP23B ZNF506 CTU2
LOC283194 RRS1 EPB41L4A C1orf216 TRMT2A CERK DHX9 CDC25C CRIP2 LOC100287015 PTGR3 SSR1 IFT88 DDX28 NAPSB KAT8 C9orf78 GSTM4 MPP4 GATD3 PDCD10 LOC645513 CYB5A FBXO16 NDUFB3
DHPS AKAP9 LIN54 CALCOCO2 EIPR1 CHURC1-FNTB RGPD6 DET1 LIMS1 HPS3 SETD4 SPRY2 GRSF1 RIPK2 RETREG2 ZNF525 LOXL3 YARS2 PDE4A LOC100131347 RAB18 FBXW11 NOL6 NDUFC2-KCTD14 ACBD6
SNORD96A COX7A2L RUSC1-AS1 MED26 ATAD3A ADCK5 LOC100130451 CAND1 TLE4 ZNF35 EIF5 ANAPC5 KRTCAP2 PCNX4 EME2 ATR UBE3D PARP2 PSMA5 DNTTIP2 ASXL1 DCBLD2 NUP160 FIGNL1 MIR4462
RDH11 TMT1A UBXN6 LRRCC1 DHRS4 ATXN7L3 SIPA1 C2CD3 PARP14 HNRNPH1 RNF26 PGBD4 FLYWCH1 CLUH JUND S100PBP SMPD2 PGAP1 ABCA11P RPS14 GLYCTK DNLZ BCL2L13 TPR ETV4
TRMT112 SLC31A1 KIAA1958 H2BC3 KIAA0825 SNORD110 TCL1A ZNF584 SLC25A11 SCO1 ZNF526 TSGA10 TUBA1C ZNF227 SPDYE8 MCM4 ZGRF1 CALM2 SMC6 MALT1 LAMTOR5 DCAF16 ZNF548 AK3 RBM14-RBM4
PLA2G15 CDIN1 TOR4A CIC SLC9B1 FAM8A1 SKIL LEF1 DDX19B RSAD1 ART3 ZSWIM7 ZNF592 SC5D TTC8 AAAS EXPH5 CASP8AP2 CTDSPL2 PPME1 PFKL RAB2B CCT5 ZNF33B PMCH
KLHDC7A MRPL21 YTHDF2 PCSK4 DCAF8 SLTM TOMM34 RETREG3 ZNF707 TMUB2 RCHY1 MTF2 MED9 SLC25A32 MIR564 EXTL2 LINC00339 IQGAP2 GUSBP15 MYL6 RNPC3 DTNBP1 ATN1 CFDP1 ZSCAN16
RPS27A MIR3184 SET TPI1P2 ZNF598 P4HB PRSS1 PRKCH RHBDD1 BABAM2 LENG8 TMSB10 AK2 PPA1 MIR212 AHI1 RNF166 MIPEP ANKRD16 RPS13 AGBL2 HASPIN BANP MAP6D1 STOM
TAOK1 APOBEC4 CCDC9 DDX27 ATG10 GOT1 KIF2A C8orf58 MFAP1 CDKN1A LIPT1 PPIG MIR3175 SPA17 RPS10-NUDT3 MRPL38 NMRAL1 B3GALNT2 MIS12 RPL13A MAPK8IP3 NUP205 ART4 SAV1 ZFYVE19
LRPAP1 SYT7 UBE2D4 SLX1A LOC152225 PIN4 DRC3 ABRAXAS2 OSBPL3 PEX26 ZNF571 KLC4 ALG8 FAM151B CALM1 NDUFB10 QRICH1 PARP9 ZNF252P-AS1 POLE4 ISCU LOC100507501 FICD MARCHF6 NUP85
HDAC7 RRM2 FBXW2 ISLR2 COX15 DBT RBM39 ARG2 S1PR1 THEMIS2 BCL2L1 RNF6 MT2A ELL3 BMPR2 RHOBTB3 PELP1 ANO8 FAM229B OSCP1 PAPOLA PM20D2 AP1S1 SAPCD2 RPL41
TATDN1 RFESD LOC100288842 RPL39L CRNDE H2BC6 CYTOR ZNF783 ARRDC3 PUF60 DCLRE1B SEC11C NARS2 ANKRD20A2P CRH SNRPD1 TRPT1 ZMYM4 SIGMAR1 GDPGP1 SMG7 CARNMT1 RBBP6 HOXC4 SCNM1
CUTA LOC100131289 KNTC1 MIR3153 MCM7 EHD4 STAMBPL1 STUM PITRM1 SEMA3C CDCA7 SNRPF KLHDC4 LRRC3C TMEM255A CCL4L2 ARL1 SCARNA13 ADO SEC24C COG2 PIGO VPS13D P2RX6 TFF1
SMARCAL1 RAD51C BTAF1 LOC730668 CCDC61 GALNT5 RANBP2 PTGR2 UCHL3 DLG4 FSD2 PSMG1 RNF138P1 AP4M1 DAGLB KCTD21 CDK19 AAGAB MS4A1 NDUFAF7 KDM4B UBALD1 SNX18 GRN ZC2HC1C
POLR2H ECHDC1 HM13 CNR2 FIRRM NEDD4 FUT4 MIR4531 SNHG4 CYP1B1 NSUN5 ARID5A STK10 EXT1 SCAP ARHGEF3 CABLES2 ZNF7 MON2 CRYBG1 ZDHHC13 ZMYND8 CARS1 EPB41L4B FAM135A
DNMBP NMD3 MRPL2 CTTNBP2NL BAG2 RANBP1 LINC03033 KRR1 UBE2D3 OSBPL7 ANKMY2 ARIH1 UBE2G2 PHRF1 PRIM2 CENATAC RBMS3 IGFLR1 NCAPD3 ZNF678 SEPTIN1 H2BC12 PTBP1 NR4A3 GLI1
H2AC6 GOPC RSU1 LOC646626 GUSBP1 LOC613037 TNFRSF21 ZNF175 PXT1 HDAC2 EPG5 EIF4G2 CIAO2A USP4 HMGCL DHX40 ASB8 ANKAR ERLIN2 MIR339 ELK1 NPPA-AS1 KRTAP3-2 CARINH FZR1
DNAH7 SMAD4 ST3GAL2 ZKSCAN2 TDP1 RASSF3 MRPS12 SAA2-SAA4 CYB5R4 CCSER2 ZFR PIK3IP1 RIOK3 ELMOD3 MIR4280 NAE1 EFTUD2 LZTFL1 MEA1 SRF ZNF580 MIR554 ZNF302 CEP162 XXYLT1
VCPKMT LSM6 BPTF NDUFS5 COG4 HSPA9 FSD1L BRIX1 TMEM209 R3HCC1L BTD SNORD42A PLEKHA8P1 GALNT4 TBC1D32 MYH9 CSNK1A1 CFL1 DLG1 MYO1D CAPN7 POLM SPEN GRK3 ODC1
LINC01465 VDAC2 LINC00239 MIR1245A OGFOD3 ENTPD6 GNL3 CD2AP PPP2CA LOC286367 GCDH UBIAD1 TRAF3IP2 PSMB3 NRCAM DNPH1 INTS9 STARD10 MIR3158-1 POLD1 PNN PSMB7 EEF1AKMT2 TXN2 SUOX
TSR3 MIR17HG NUDT6 PAM AAMP DIDO1 ZNHIT3 TP53TG1 ABCB7 KIF27 ANKFY1 LRBA H2BC20P PHLPP1 GMIP PLEKHA1 ZBED3 TMEM69 CXCR3 SNORA14B SUPV3L1 PABPC4L BMAL1 PBX4 PPP2R3B
MRPL43 DRAM1 ATP7B CDC27 VAMP4 NONO ZFP37 POLR3B LIG4 LSM10 DUS2 LPAR1 METTL17 C20orf144 RHOG UBFD1 PIK3R2 STX3 RFC1 GPX1 LOC100288846 FAU RASSF5 GRB2 TUBA1A
ZNF367 GGA1 CETN4P TYK2 RANBP3 PLEKHA3 DMPK LAMTOR1 RPS20 MRPS22 MROH8 MIR3665 SNORD114-3 PIGZ NOL8 XRN1 SNORD55 WRAP73 PRPSAP1 IFT20 CAMTA2 NUDT18 CACUL1 SLC43A2 SEC31A
P2RY1 RPSA PARS2 NEU1 SERHL2 SLC35F5 VPS4B TTC21B MIR3944 MISP ZSWIM3 IFNAR2 TAF13 THAP9 NAGK ACOT9 SLC9D1 SLC35A3 GORAB HYCC1 LOC100288069 GHRL DBP RELL1 NFKBIE
MTRF1L LIN7C PDE6D MIIP SP4 ESRP2 TIMM8B DNAJC11 LTN1 OGG1 STK17B ERBB2 ALG2 RC3H2 IGDCC4 PPID REXO4 GRAMD2A PPAT H6PD UBE3A ZKSCAN3 DENND2D TDP2 ATG4A
CLCF1 ATP5MF-PTCD1 COX6C RPL29 UPK3BL1 SLC25A6 MIR128-1 MIR26A1 HSPE1-MOB4 TMEM41A USP19 TAOK3 TIMM29 CAPN2 CUEDC2 LOC100507250 DDX56 NSMAF BLTP3B RAB1B DENND1C OTUD7B CLHC1 LARP4 MCM8
NADK2 SMAD1 TYMSOS ALDH6A1 DNMT3A VMA12 CIB2 VCPIP1 PAIP2B EI24 IBA57 C10orf55 TMEM127 ITGAV SNORD4B MMP23B SRP14 HIPK3 MAN1A1 RCE1 PPP1R14B CCNH NSUN3 BLOC1S4 PDZK1
GCNT2 ISG20 ESCO2 KLHL6 LSP1 IL9R CCDC184 ATP5MC2 NADSYN1 SIRPB1 RABGEF1 DBF4B APAF1 NAA25 TULP2 GSR UBL5 ZSCAN26 CCN1 CSTF2T MRPL10 CDC42SE1 H1-3 COX4I1 NDUFS8
PALM2AKAP2 RERE TRIP12 FAM117B GDI2 G3BP2 CCDC38 PHC3 RNF224 MRPS25 NDUFAF4 MAPKAPK5 EVC GLUL EIF2S1 AHCYL1 SAMD10 NSUN5P2 TLDC2 SARNP RNASEH2B PRPF18 UBE4B ZNF142 IDE
SNORD28 ARHGAP15 ARMC12 LOC100505666 STOML1 BLNK IFT70B OTUD4 URGCP UBE2Z ANO5 PDCL3 TEX14 PGM2L1 DNAJC14 PDCL MIR18A SNHG11 ALKBH2 FNIP1 TOR3A PHACTR4 MRPL42 SART3 PSD4
ZFP36L2 ZNF575 MORN4 EPC1 ETFB MEF2D TRPM7 SHLD1 OPA1 LOC731424 ALAD LCP2 GK5 SDHAP1 NPR2 ABHD17B DCAF5 TEN1-CDK3 METTL2B ADAMTS6 CEP350 DENR VCAM1 CAB39 STAG1
SIK3 NIPSNAP1 BRAP POLR2L MACC1 PDXP UROS TOPORS USP36 AAK1 UBA6 ASPH LEO1 TRMT44 PRPF31 DENND4B E2F6 BPGM HARS2 PRICKLE4 FKBP1A C22orf39 PIN1 LMAN1 UBE4A
FRAT1 GPAA1 RPS2 NDUFB8 DNAJB12 NMT1 SGPP1 RPA1 SLC25A4 GHITM CD160 SRC ZNF566 QTRT1 FAM151A TMEM134 PPIF ZNF770 LIMS3 NEURL1B POLR3D ZSCAN20 LEPROT IL15 DLGAP5
ACIN1 SPATA2 EEFSEC PIP5K1A ALDH18A1 PTAR1 HMMR GAB2 SMIM19 ERP44 CACYBP DNTTIP1 MIDEAS CCS MGP ZNF394 RPF2 SCGB1C1 KDM5A FCMR RNF5P1 CNBP PCCA DRAM2 WARS1
MRPL14 CD5L MED4 COL19A1 LOC256880 TMTC2 SMDT1 FABP5 ICA1L BARD1 H4C14 ATAD2B PTPN6 HIPK2 CDC16 FIS1 MIR4687 ACOT1 FBXO6 VPS53 HTRA2 METTL9 H2BC13 CD200 SNORD35A
PCOTH ABCE1 C18ORF21 BOD1L1 TCN2 ERLIN1 VPS28 CHPF IPMK FANCC STX7 SERP1 TMEM39A HEATR5A CCDC43 HNRNPH2 B3GAT2 CTRB1 DYNLT4 ZNF414 DPF2 ME2 GEMIN4 KAZALD1 C5orf63
ACSS2 SNRPB2 PSMD1 CUL9 MED10 AGO3 ZNF589 OSTC NUDT2 SLX1B-SULT1A4 NUBPL MXD1 HPS5 ARHGEF37 IGF2BP3 C18orf32 MIR3178 CCDC18 RBM33 CD248 LMNB2 ZNF524 ANKRD13C-DT DYNLRB1 NPLOC4
C12orf60 GPKOW SNORD27 ETF1 NLN PSMD7 FRA10AC1 AMZ2P1 RGPD8 UTP15 MIR153-1 ID1 MEST CLN6 PLK3 MANF H2BC14 FCHSD2 MIR4434 HAPSTR1 ABCD2 SMNDC1 TMEM259 ZNF473CR BAP1
KCNMB1 SFR1 TTC19 SNHG6 SLC25A25 NDUFA11 FARSA LINC00161 DGAT1 CEP89 PHF6 PIGM SDHAF3 TINAGL1 LOC150776 U2SURP TATDN2 EXOC3L1 SMARCB1 SURF4 ADARB1 SLC27A5 CCDC134 LLPH PGLS
TESK1 RMND1 PTPMT1 ECE2 BLOC1S5 UBE2S AGK PARVG PRR19 EMC2 EIF4EBP1 NCAPG2 PTPN23 DTX2 PA2G4 ORC2 ZNF775 NKIRAS2 LPAR2 ELAVL3 HARS1 SLC35A5 REEP3 RBMX IFI16
HMGB1 UROD ZNF890P PSMD10 KIAA0232 ARL5C BCL6B UBB AGPAT3 ATAD2 SLC17A5 TIMM17B COXFA4L2 CDKN2B-AS1 ARHGEF17 SMIM12 MAP3K11 LOC81691 SLC10A2 SERPINB8 TRIM13 STK25 GEM SSBP1 ANAPC7
ORAI3 GNL2 TAGLN PAQR4 H3C15 ANKRD17 ARMC7 MKNK2 MAP9 SMARCE1 RPS26 SMA4 SLC25A36 MED6 PEX39 TMEM67 SLAMF6 FBXO36 THBS1 MIR3610 HINT2 MIR1260B PRKCSH MRPL46 IDS
TRIM46 PRKN PUDP GALNT3 ARPC5L CD101 LOC284950 NFKBIL1 NOL7 S1PR2 CNTNAP1 DDX60 MTOR ZNF146 CYB561D1 DNAAF8 TMX2-CTNND1 ANK2 IFT122 TTC5 MICAL1 PCSK1N PLEKHF2 PEDS1 PGP
SNX4 DNAI7 PANK1 MOGS SNAPC5 AATF NBPF11 SMC5 HSF2 RNF223 C18orf63 C15orf61 KIFAP3 CDC42EP4 EIF2B2 ESD LY75-CD302 MICU2 COASY SIGLEC5 SRXN1 HES4 PPP1R13B NOC2L IL12RB1
BATF TPGS1 EXOSC2 TXN ZNF25 CXorf58 H4C15 ATP6V0B ZFP64 RPL39 ARHGAP22 LOC100507577 ARL11 TECR HBP1 MFF AURKB MIR484 DCAF12 FBXO22 DDX6 ZSWIM1 CEP170 TSC22D3 PCYOX1L
PISD VASP NUDCD1 USP5 EFCAB11 EPN2 HMGN2 RIT1 LIG3 POLH RAB1A PSORS1C2 ST6GAL1 MND1 MKNK1 DNAJB6 ALKBH8 H4C11 FAS-AS1 MTBP DERL1 ITPA TSSK6 WDR90 CRABP2
NHP2 LINC00115 UTP11 RAB12 TMED7 ATPAF2 OSTF1 INPP5K AKAP13 SETDB1 PLK1 DTYMK EXOSC4 COLEC11 MIR4485 KBTBD4 ACHE LMBR1 KCNJ5-AS1 OR7E91P DMXL2 SMU1 ZC3H13 CDIPT NUMA1
HIVEP2 ATP5F1E MAP4 TRMT6 TRMT1 RTN4 MIR1281 ISOC1 LINC00525 NUP107 ZC3HAV1L PPIP5K1 TTI2 ITSN2 PITPNC1 MIR21 FKBP2 ARMH1 PRKAB1 GGACT STAU1 MIR4461 MICOS10-NBL1 ZC3H3 ERCC6L2-AS1
CCDC69 ZBTB1 TRAPPC2 KLHL20 CYC1 ETFA USF1 NKTR SEL1L MIR4279 DNAJC9-AS1 BRMS1L ITGB8 RHOC MOB4 SNORD12 INTS1 PCBP1-AS1 RAB40C AFG2B VRK3 POLR3K TGFB1I1 GYG1 SNORD52
ADK UBL7 C20orf203 LRRC57 MARCHF7 TRIM32 PEX16 ZNF212 MIR4289 NSMCE1 SFSWAP POLK TGDS SSBP3 FAM194C USP28 GUSBP3 IMMP2L ACTMAP USP32 PPP6R3 ECD MIDN PNO1 KCTD19
SCARNA2 SLC7A4 EIF2B1 HOXB5 TMEM35B SNORD61 MAP3K1 RRN3P3 APOBEC3F LOC100128573 PHF7 AKR1B1 RFC3 ZNF461 SNORA71E RDX FBXL9P ATXN2 ARID3A BKGD ORC1 WDR48 PPIL4 FGFRL1 MAN1B1
DNASE1L3 FBXO24 NTNG1 ZNF517 MCM3AP ARMC6 IRAG2 DCUN1D2 SRSF11 SNX32 ATP13A1 SGCE BID EVL IL23A EFCAB14 LXN DICER1 RAD23A FREM2 C14orf119 TLCD1 MNAT1 IFNGR1 SNORA17A
GPBP1 RBM12 TMCC1 GPBP1L1 H2BC11 EIF4A3 ATP6V0E1 CBLL1 NR2C2AP DPM3 SPAG5 SSBP2 ZNF778 TNFRSF6B TMEM184A NUS1 ETFRF1 PACC1 MCAT SAXO6 LACTB2 PGAM2 ACY3 GBE1 STAM
DLAT RAB23 POLR2D EIF3B EXOC5 TBCC SLFN11 KBTBD6 PLIN2 SPATA32 NFXL1 VTRNA1-2 MASTL ZC3H7B HPSE2 UBE3B LOC647323 UBE2L6 LRRC8D CATSPERG TTI1 TEX10 ZFP3 KNSTRN TYW1B
LINC01011 TMTC3 ZC3H10 FAM76B ZNF48 PSMA4 RSF1 SYNCRIP CBR4 SURF6 INSM2 MYDGF CP DELE1 GORASP2 BAIAP2L1 TCOF1 PRKCD SLC26A2 CLIP1 TAF1 RLF TBC1D14 PDXK BMP4
GART NUP50 DZANK1 MIR636 COX17 ETV2 URB2 SIX5 MET TMEM185B FANCB TAPBPL RASGRP2 LIN52 POLR3F RSRC1 HSPA1L GPATCH11 ZNF512 LOC154761 BET1 CCT4 MCOLN2 DNAJA2 MYO9B
PKIG SLAIN1 KIF2C RNF135 MINK1 SYN1 UCK2 EFNA4 CD63 MYL12B DERA MIR3190 IDI1 MUS81 UBN1 ZNF740 SUPT6H SPEN-AS1 MAN2A2 ZNF45 PRLR PRCC RND2 USP16 RSPRY1
H3-3A LILRB4 ZNF708 NAXE WDFY4 MED19 DLG2 TUBGCP4 PICK1 SSX2IP KDSR CPS1 MRPL27 RNF181 SNORD101 SLC5A5 GPRC5A PPHLN1 MDK GPATCH4 MIR941-4 SLC12A4 KLHL7 USP9X LPP
OGA DSTN CHCHD4 JAM2 PDE8A TSHZ1 LDAH PRPF4 RBM4 FHIP2A SFT2D2 USP34 PAQR8 SCYL2 QTMAN EXOSC8 SNAPC4 MIR4523 TAF10 ELAPOR2 NECTIN2 COL1A1 LNX2 EIF3E MFSD1
RPL23 DHRS1 BANF1 SSH2 PLD4 ECE1 OR2A14 FUT8 DOLK ZNG1A TUBB4B TRAF4 NR1D2 TTLL10 CNOT4 CCDC152 RGS6 H2BC15 MCM2 KAT2A ZNF570 KEAP1 ASNS SNORA12 PCYT1A
RHEBL1 NUP214 EFCAB6 SLC50A1 SMG9 XRCC4 MADD BCL10 SNORD38A ELK4 SNX14 CEP55 CHCHD5 KMT5B MRPL45P2 MIR3656 CEBPD MRI1 BRMS1 S100A1 RPL13 CFAP410 DDB1 DDR2 SLPI
FRAT2 CCL3L3 DESI1 FAN1 COPS6 SPDL1 IFTAP HGFAC LINC02870 ERCC6L2 BATF3 SPRTN EIF4H SMPD1 SS18 WDR73 LAPTM4A PSD DR1 CMTM6 LRRC61 RFX2 PRKCB ITFG2 RWDD2B
SLC2A13 CCN3 BCKDHB NSUN4 SREK1 CCP110 PSMD3 SPATA2L ACAD10 MAGI1 BLOC1S6 LARP1B KLHL9 CA2 STAT6 KYAT3 SFT2D3 EME1 TM2D2 C2orf68 CLCC1 ATG2A UPP1 RPL36A-HNRNPH2 IKBKB
CCNE2 MSH4 RPS9 CENPH H3C11 CAGE1 LINGO1 VPS18 CYP2R1 NEU3 GPR88 CTSC PSMC4 YWHAE MINDY2 CISD3 TRIM14 KPNA1 REX1BD COX6B1 C19orf73 LPIN2 EXO5 EID2 RAP1B
CEP83 EPS8 COX20 U2AF1 CNPPD1 TP53I13 ARID4B FLJ13224 DIS3 ATOSA MIR4707 TGOLN2 COQ10B ZNF18 NUCB1 SMARCA4 RELL2 ZNF644 RASGRP3 SNORD49A SUCLG2 ZNF121 PLIN3 BACC1 KRTAP2-1
CHD2 CKAP2L LOC441242 ZNF551 DCAF11 ZNF513 GALK1 ZNF827 TAF7 KANSL1L ENDOV NFKBID ACOT2 CCL22 STAP1 MOCS2 PLPP5 PLXNA2 FAM177A1 IAH1 N4BP2L1 FOSB GLMN TBC1D13 CAPZA1
TRIM25 ACTRT3 BLVRA SMAP2 BRWD1-AS1 NLE1 SRBD1 BLK LTBP3 TBCB FAH TMEM121 PANK2 ATP5F1B ELMO1 TRAF3IP2-AS1 RRP1 TLN1 SNHG32 HACE1 GNGT2 PPM1D SNORD43 EMC10 LOC389906
HMGA2 CD40 SNRPE BFAR ACTL6A CCT3 PLCB1 MVP DDAH2 LINC00324 WAPL HADHB ZNF114 SRGAP1 ZNF324B TMEM237 ACAD11 RNF38 STK40 CD47 THAP7 HMG20A CIAO1 USP13 FOXRED2
MLLT11 KCTD9 DNAJB2 ARL6IP1 CD58 RNU6ATAC TMED1 LINC00515 RBBP9 SPG7 STMP1 VPREB3 PNRC1 THAP3 BTBD7 LINC00574 UBQLN1 SLC33A1 LOC100630918 SP100 SCARNA16 PSME4 ZNF251 GPS2 MED21
CAPRIN1 RAB24 C2orf81 SCGB1D2 KBTBD2 TMEM222 ACO2 SAMD13 SGTA RGS1 DAPK1 CYP51A1 BLOC1S3 ARID1B SEC22C AKR1A1 FADS2 H4C16 EPOP FANCL LAMC1 ACADM RBM15 LZIC MRPL45
ERCC5 DTX4 CCDC117 NDUFA2 DNAJC25 MIR181A2HG ZBTB10 LYPLA2 OTUD6B SURF2 COX18 ADGRF1 ZNF224 CEPT1 ING3 GUSBP5 PRRT3 CCDC57 SNORA64 TUT4 EXD2 CCNL1 SGPL1 TEC XPO5
ZCCHC10 C9orf85 CYB561 EXD3 C9orf163 RBCK1 SFN FAM222B SERAC1 PDLIM1 WBP2NL MRPS2 SAMD4B CCDC142 ABI3 SIRT2 TIPE2 SH3TC1 SEC14L1 PRSS27 RNF4 MIR766 PEMT NDUFV1 MIR27A
HIBCH TM9SF4 STX12 MAPDA KARS1 EFHD1 UFC1 CDK5RAP2 CUL5 GADD45A WDR37 YEATS4 TFG PTPN7 EIF2S2 NOA1 SMAD7 NPL MAT2A LAS1L MIR4493 DYNC1LI2 MDH1B SNORA6 ANXA5
SLU7 TNIK NOTCH2 SMCR8 ATP6V1E1 FARS2 SRSF4 COX5B HLX TCERG1 CRTAP REXO1 OS9 RFWD3 H2BC18 OIP5-AS1 VPS29 PRRG4 CC2D1A MIR4482 ZFYVE28 RGL2 TXNDC12 LOC440700 CNIH1
AACS LINC02913 GNS APOBEC3C DCTN4 NFX1 HNRNPF USP20 ASH2L WDR75 INO80 NMT2 FRYL GANC STYK1 PRKAR1B TXNDC11 SNN PLEKHG2 WDR83 FAM120B EIF3A B4GALT4 ZNF511 ZNF106
ELP5 TSEN2 PSMB6 RPL4 FAM168B ENO1 PSME3IP1 RPLP1 ARMH3 BBIP1 RICTOR ADAM22 RNASEH2C ZNF10 LOC100131564 CENPP HEATR1 CHD1L POLR2A MIR4754 DDX39B TMEM53 DOK3 HNRNPA1P10 BBX
THOC5 SFXN5 RECQL ATG9A METTL16 H2AZ1 PDCD4 ILRUN NAT14 HDAC3 LEMD2 DLX2 CCR5 KCNK7 USP1 MIR4328 DBF4 ARHGEF35 PIAS3 ZFYVE16 ICAM2 AHCTF1 SMYD4 RPL13AP5 BLTP3A
DDX46 TNKS SEPTIN9 PRCP FAM193B RAVER1 GTF2H5 EPCIP-AS1 SERTAD2 BCAS4 RILP CCDC34 MIR663B EGOT EDN2 MSH2 ZNF766 STARD3NL ZBED2 CLDN4 DOT1L RLIG1 MIR3150B LOC644961 GPR15LG
SRI CD300A NAPG MFN2 NDUFA5 CHMP1A PPM1G SCAF1 TMEM116 TREX1 PEAK1 RPL26 ARIH2 FAAP24 TMEM44 RBBP8 ARPC4 PIGW MIR4665 PPFIBP2 IL27RA ROMO1 BIK VAV1 BRCA2
BLOC1S1 ZNF16 PTPN12 LMBRD1 TMEM184C CDK11B S100A2 CCR9 SNX15 CEP120 BEST4 GFM2 USP11 RMI1 NOCT POLR2J3 TMEM268 MIR3925 SPRED2 WDR59 PROCA1 RB1CC1 POLE2 DNAJC7 LOC100505549
GGCT TMEM140 MTPAP GXYLT1 CCT6A2P TMCO1 AGA AFG1L HSD3B7 AP1M1 LYL1 CD46 COMTD1 TRPC4AP SPPL2A SLC35E2B KRABD5 ANKRD13D DNAJB1 EDRF1 GABARAPL1 LEKR1 MRPL36 PEX10 LYSMD1
EPSTI1 C7orf25 CDC26 STK36 RABEP2 ADHFE1 SLC39A3 BCL2L2-PABPN1 NUDT17 SUPT20H MIR4795 INPP4A TSNAX-DISC1 OXLD1 DACT3 SPECC1L PEA15 PES1 RNF41 INPPL1 PFDN2 DEPDC1B DCTD PRMT1 CCDC12
KHSRP RCOR1 METTL3 ATF5 CHSY1 MORC3 SLC46A1 SPPL2B PWP1 L2HGDH SLC4A1AP PJVK ICE2 CDK9 MTERF1 ASIC1 MIR449C OSCAR GPN3 RER1 BLCAP DSE BMAL2 LOC391322 LOXHD1
INO80B-WBP1 MIR4648 ADM5 ARF6 MARCKS SNU13 ZNF627 EZH2 ADRM1 CPOX REPS1 MATCAP1 CMSS1 MARCHF3 ZNF408 SMARCA2 MIR639 ZNF736 CNOT9 LOC284009 MIR4659B GINS4 RPL24 PPP1R3E GTF3A
FCRL4 ACYP1 MBD3 SKA3 GUSBP2 TROAP INAFM1 LGR6 CDC25A ZBED5 MAVS MIR632 DDX19A PINX1 ACLY FOCAD ZNF292 MTFP1 LINC00862 BMI1 CLK4 ATP2A2 STIP1 PABPC1 RMC1
RNF13 CD52 HNRNPC SPRYD7 CDKN2AIP MIA2 SUGP2 ARPC4-TTLL3 SNORD50A IL2RB YBEY SCYL3 CSNK1G3 JPT1 DUSP23 TRAPPC9 EEF1E1-BLOC1S5 SQLE NIBAN1 ZNF684 PAX5 SSR4P1 CPA4 NUP58 PATZ1
CALHM6 NAT9 VPS50 GTF2H3 KIF14 CEP57 LINC00309 VMP1 CRLS1 HSPA2 TTC31 FANCA BDNF-AS SLC35C1 ATP5PD GUF1 E2F8 ZNF3 BRD3OS C1orf185 TNPO3 SCRN1 FAM76A INTS6 CTDNEP1
NCAPG SLC30A7 ZDHHC21 MAK16 CEP192 ASB1 H1-2 EPOR DMAC1 ST7-AS1 KLF5 PLOD2 DPY19L1 IFI27L1 ZNF639 KIF9 SOCS3 NR1D1 DOCK11 TUFM PSMD13 BRPF1 MYCBP2 TMEM50A ZBTB43
NEURL3 ZNF23 NTPCR DDX11L2 TRIM68 CABIN1 DRC10 ZSWIM6 TRIM22 PIGA LOC339807 NBPF15 ADIPOR2 RNF167 ZNF787 PAPSS1 NDUFS1 POU2F1 AFG3L1P CDC5L GMPPB TUBA1B CCDC157 HLA-E ZNF767P

Link: http://www.ncbi.nlm.nih.gov/gene/2305
